microRNA set: GO0006166 purine ribonucleoside salvage
Species: Homo sapiens
Database: miEAA, miRWalk GO mature

microRNAs (11):
- hsa-miR-21-5p
- hsa-miR-324-3p
- hsa-let-7b-5p
- hsa-miR-16-5p
- hsa-miR-10a-5p
- hsa-miR-193b-3p
- hsa-miR-30c-5p
- hsa-miR-34a-5p
- hsa-miR-484
- hsa-miR-155-5p
- hsa-miR-15b-5p
